Relations of Homo sapiens RHOQ in MSigDB transcription factor motif sets, through Pathway Commons

RHOQ has its expression controlled by CEBPA; CREB1; EBF2; ELK1; ESR1; ESRRA; FOXF2; FOXO4; JUN; LEF1; MEF2A; NF1; PAX4; PAX8; PCBP1; RUNX2; SMAD4; STAT4; TCF3; TEF; TFCP2.